Organism: Homo sapiens
Source: miEAA, miRTarBase mature

microRNAs (13):
- hsa-miR-103a-2-5p
- hsa-miR-1299
- hsa-miR-136-5p
- hsa-miR-152-5p
- hsa-miR-378j
- hsa-miR-4782-5p
- hsa-miR-515-5p
- hsa-miR-516b-5p
- hsa-miR-519d-5p
- hsa-miR-519e-5p
- hsa-miR-5695
- hsa-miR-5706
- hsa-miR-6839-5p

microRNA set: CCDC140
